cellular response to reactive oxygen species
Rattus norvegicus, Gene Ontology annotations

Any process that results in a change in state or activity of a cell (in terms of movement, secretion, enzyme production, gene expression, etc.) as a result of a reactive oxygen species stimulus. Reactive oxygen species include singlet oxygen, superoxide, and oxygen free radicals.

Identifier: GO:0034614
Synonyms: cellular response to active oxygen species; cellular response to AOS; cellular response to reactive oxidative species; cellular response to reactive oxygen intermediate; cellular response to ROI; cellular response to ROS
Parent terms: is a response to reactive oxygen species; is a cellular response to oxidative stress; is a cellular response to oxygen-containing compound
Child terms with annotated genes: cellular response to hydrogen peroxide (127); cellular response to oxygen radical (20); programmed cell death in response to reactive oxygen species (5)
Aspect: biological process
Evidence codes: IEA electronic annotation; IMP mutant phenotype; ISO sequence orthology; ISS sequence or structural similarity

Genes annotated directly (8):
- Btk (Bruton tyrosine kinase): involved in, IMP PMID:10744701
- Fer (FER tyrosine kinase): involved in, ISS; IEA; ISO
- Mir21 (microRNA 21): involved in, IMP PMID:30680008
- Mt3 (metallothionein 3): involved in, ISS; IEA; ISO
- Rps3l1 (ribosomal protein S3 like 1): involved in, IEA
- Src (SRC proto-oncogene, non-receptor tyrosine kinase): acts upstream of or within, ISO | involved in, ISS; ISO
- Tp53 (tumor protein p53): involved in, IMP PMID:24817286
- Ucp1 (uncoupling protein 1): involved in, ISS; IEA; ISO

Genes annotated directly: acts upstream of or within, ISO (9):
- Agap3 (ArfGAP with GTPase domain, ankyrin repeat and PH domain 3)
- Atg7 (autophagy related 7)
- Mmp2 (matrix metallopeptidase 2)
- Nme8 (NME/NM23 family member 8)
- Park7 (Parkinsonism associated deglycase)
- Pdgfra (platelet derived growth factor receptor alpha)
- Smpd3 (sphingomyelin phosphodiesterase 3)
- Trex1 (three prime repair exonuclease 1)
- Txndc2 (thioredoxin domain containing 2)

Genes annotated directly: involved in, ISO (21):
Mapk8 Ercc6l2 Ambp Rps3 Pxn Slc8a1 Ogg1 Prdx5 Tpm1 Mapk9 Pex12 Mmp3 Tet1 Pdk2 Prdx3 Ptprk Crygd Mirlet7b Psap Atm Pex5

Genes annotated directly: involved in, IEA; ISO (9):
- Gpr37 (G protein-coupled receptor 37)
- Pex13 (peroxisomal biogenesis factor 13)
- Pex2 (peroxisomal biogenesis factor 2)
- Romo1 (reactive oxygen species modulator 1)
- Gpr37l1 (G protein-coupled receptor 37-like 1)
- Lrrk2 (leucine-rich repeat kinase 2)
- Pex10 (peroxisomal biogenesis factor 10)
- Fos (Fos proto-oncogene, AP-1 transcription factor subunit)
- Pex14 (peroxisomal biogenesis factor 14)

Further genes annotated to more specific terms (142):
- Cpe (carboxypeptidase E)
- Sod3 (superoxide dismutase 3)
- Map3k5 (mitogen-activated protein kinase kinase kinase 5)
- Cdkn2a (cyclin-dependent kinase inhibitor 2A)
- Trpc6 (transient receptor potential cation channel, subfamily C, member 6)
- Prkcd (protein kinase C, delta)
- Plekha1 (pleckstrin homology domain containing A1)
- Ankzf1 (ankyrin repeat and zinc finger peptidyl tRNA hydrolase 1)
- Sphk1 (sphingosine kinase 1)
- Serpine1 (serpin family E member 1)
- Xiap (X-linked inhibitor of apoptosis)
- Fancc (FA complementation group C)
- Mif (macrophage migration inhibitory factor)
- Arg1 (arginase 1)
- Map1lc3a (microtubule-associated protein 1 light chain 3 alpha)
- Glrx2 (glutaredoxin 2)
- Bcl2 (BCL2, apoptosis regulator)
- Atp7a (ATPase copper transporting alpha)
- Arpc2 (actin related protein 2/3 complex, subunit 2)
- Casp12 (caspase 12)
- Ect2 (epithelial cell transforming 2)
- Txn1 (thioredoxin 1)
- Edn1 (endothelin 1)
- Ppp5c (protein phosphatase 5, catalytic subunit)
- Cygb (cytoglobin)
- Mpo (myeloperoxidase)
- Ppef2 (protein phosphatase with EF-hand domain 2)
- Net1 (neuroepithelial cell transforming 1)
- Tmem132a (transmembrane protein 132A)
- Sod1 (superoxide dismutase 1)
- Abl1 (ABL proto-oncogene 1, non-receptor tyrosine kinase)
- Il6 (interleukin 6)
- Ppif (peptidylprolyl isomerase F)
- Mb (myoglobin)
- Optn (optineurin)
- Hsd3b1 (hydroxy-delta-5-steroid dehydrogenase, 3 beta- and steroid delta-isomerase 1)
- Aqp1 (aquaporin 1)
- Prdx1 (peroxiredoxin 1)
- Rhob (ras homolog family member B)
- Mir107 (microRNA 107)
- Dicer1 (dicer 1 ribonuclease III)
- Il18bp (interleukin 18 binding protein)
- Kdm6b (lysine demethylase 6B)
- Capn1 (calpain 1)
- Hspa8 (heat shock protein family A (Hsp70) member 8)
- Ern1 (endoplasmic reticulum to nucleus signaling 1)
- Mir210 (microRNA 210)
- Sirt1 (sirtuin 1)
- Hdac6 (histone deacetylase 6)
- Cyp1b1 (cytochrome P450, family 1, subfamily b, polypeptide 1)
- Anxa1 (annexin A1)
- Klf6 (KLF transcription factor 6)
- Map2k4 (mitogen activated protein kinase kinase 4)
- Ccs (copper chaperone for superoxide dismutase)
- Pdcd10 (programmed cell death 10)
- Parp1 (poly (ADP-ribose) polymerase 1)
- Ezh2 (enhancer of zeste 2 polycomb repressive complex 2 subunit)
- Hsf1 (heat shock transcription factor 1)
- Nqo1 (NAD(P)H quinone dehydrogenase 1)
- Pcgf2 (polycomb group ring finger 2)
- Cfl1 (cofilin 1)
- Lcn2 (lipocalin 2)
- Sod2 (superoxide dismutase 2)
- Apex1 (apurinic/apyrimidinic endodeoxyribonuclease 1)
- Cbx8 (chromobox 8)
- Becn1 (beclin 1)
- Bax (BCL2 associated X, apoptosis regulator)
- Pdgfd (platelet derived growth factor D)
- Stk25 (serine/threonine kinase 25)
- Il18rap (interleukin 18 receptor accessory protein)
- Fabp1 (fatty acid binding protein 1)
- Klf2 (KLF transcription factor 2)
- F3 (coagulation factor III, tissue factor)
- Cst3 (cystatin C)
- Pcna (proliferating cell nuclear antigen)
- Kat5 (lysine acetyltransferase 5)
- Prdx2 (peroxiredoxin 2)
- Ngb (neuroglobin)
- Trpm2 (transient receptor potential cation channel, subfamily M, member 2)
- Il18 (interleukin 18)
- Prkaa1 (protein kinase AMP-activated catalytic subunit alpha 1)
- Aifm1 (apoptosis inducing factor, mitochondria associated 1)
- Sirt6 (sirtuin 6)
- Nfe2l2 (NFE2 like bZIP transcription factor 2)
- Ripk1 (receptor interacting serine/threonine kinase 1)
- Sirpa (signal-regulatory protein alpha)
- Shc1 (SHC adaptor protein 1)
- Rela (RELA proto-oncogene, NF-kB subunit)
- Zfp277 (zinc finger protein 277)
- Ager (advanced glycosylation end product-specific receptor)
- Mir34a (microRNA 34a)
- Mir103a1 (microRNA 103a-1)
- Ptpn11 (protein tyrosine phosphatase, non-receptor type 11)
- Pdgfrb (platelet derived growth factor receptor beta)
- Apoa4 (apolipoprotein A4)
- Myh7 (myosin heavy chain 7)
- Ripk3 (receptor-interacting serine-threonine kinase 3)
- Fxn (frataxin)
- Oser1 (oxidative stress responsive serine-rich 1)
- Myb (MYB proto-oncogene, transcription factor)
- Klf4 (KLF transcription factor 4)
- Top2b (DNA topoisomerase II beta)
- Hspb1 (heat shock protein family B (small) member 1)
- Hdac2 (histone deacetylase 2)
- Fas (Fas cell surface death receptor)
- Adprs (ADP-ribosylserine hydrolase)
- Hif1a (hypoxia inducible factor 1 subunit alpha)
- Gsk3b (glycogen synthase kinase 3 beta)
- Zfp580 (zinc finger protein 580)
- Stat6 (signal transducer and activator of transcription 6)
- Nol3 (nucleolar protein 3)
- Cfh (complement factor H)
- Setx (senataxin)
- Ets1 (ETS proto-oncogene 1, transcription factor)
- Nkx2-5 (NK2 homeobox 5)
- Foxo1 (forkhead box O1)
- Traf6 (TNF receptor associated factor 6)
- Mir126a (microRNA 126a)
- Hsp90aa1 (heat shock protein 90 alpha family class A member 1)
- Cblb (Cbl proto-oncogene B)
- Mdm2 (MDM2 proto-oncogene)
- Rbfox2 (RNA binding fox-1 homolog 2)
- Ep300 (EP300 lysine acetyltransferase)
- Prdx1l1 (peroxiredoxin 1-like 1)
- Bnip3 (BCL2 interacting protein 3)
- Daxx (death-domain associated protein)
- Gata5 (GATA binding protein 5)
- Fyn (FYN proto-oncogene, Src family tyrosine kinase)
- Cat (catalase)
- Mff (mitochondrial fission factor)
- Nppa (natriuretic peptide A)
- Trpa1 (transient receptor potential cation channel, subfamily A, member 1)
- Mir103a2 (microRNA 103a-2)
- Nos3 (nitric oxide synthase 3)
- Axl (Axl receptor tyrosine kinase)
- H19 (H19 imprinted maternally expressed transcript)
- Pjvk (pejvakin)
- Mapk13 (mitogen activated protein kinase 13)
- Tnfaip3 (TNF alpha induced protein 3)
- Cdk1 (cyclin-dependent kinase 1)
- Mapk7 (mitogen-activated protein kinase 7)
- Rnf146 (ring finger protein 146)
